# phospholipid catabolic process

Organism: Homo sapiens
Source: Harmonizome dataset GO Biological Process Annotations 2025
Set type: biological process
Association: gene-biological process associations from curated gene annotations
Measurement: association by literature curation

The chemical reactions and pathways resulting in the breakdown of phospholipids, any lipid containing phosphoric acid as a mono- or diester. (Gene Ontology, GO_0009395)

Genes (29):
- PLPP6 (phospholipid phosphatase 6)
- PLA2G4F (phospholipase A2 group IVF)
- PNLIPRP2 (pancreatic lipase related protein 2 (gene/pseudogene))
- GPCPD1 (glycerophosphocholine phosphodiesterase 1)
- GDE1 (glycerophosphodiester phosphodiesterase 1)
- PNPLA6 (patatin like domain 6, lysophospholipase)
- ENPP6 (ectonucleotide pyrophosphatase/phosphodiesterase 6)
- PLBD1 (phospholipase B domain containing 1)
- SMPD4 (sphingomyelin phosphodiesterase 4)
- ANGPTL3 (angiopoietin like 3)
- GDPD3 (glycerophosphodiester phosphodiesterase domain containing 3)
- GDPD1 (glycerophosphodiester phosphodiesterase domain containing 1)
- PRKCSH (PRKCSH beta subunit of glucosidase II)
- PRDX5 (peroxiredoxin 5)
- ABHD12 (abhydrolase domain containing 12, lysophospholipase)
- SMPD3 (sphingomyelin phosphodiesterase 3)
- PLBD2 (phospholipase B domain containing 2)
- PLA2G4D (phospholipase A2 group IVD)
- PLD2 (phospholipase D2)
- ENPP2 (ectonucleotide pyrophosphatase/phosphodiesterase 2)
- SMPD1 (sphingomyelin phosphodiesterase 1)
- APOA2 (apolipoprotein A2)
- PLA2G4B (phospholipase A2 group IVB)
- SMPDL3A (sphingomyelin phosphodiesterase acid like 3A)
- PLA2G4A (phospholipase A2 group IVA)
- PLA2G4E (phospholipase A2 group IVE)
- LIPG (lipase G, endothelial type)
- PLA2G4C (phospholipase A2 group IVC)
- SMPD2 (sphingomyelin phosphodiesterase 2)

Link: http://amigo.geneontology.org/amigo/term/GO:0009395
